# pterygopalatine ganglion nNOS neuron, peripheral nervous system

Organism: Homo sapiens
Source: Human Reference Atlas ASCT+B tables
Organ: peripheral nervous system
References: Kiyokawa (2011) https://doi.org/10.1002/ar.21516; https://doi.org/10.1002/ar.21516; Uddman (1999) https://doi.org/10.1016/S0006-8993(99)01260-3; https://doi.org/10.1016/S0006-8993(99)01260-3

Protein markers (1):
- NOS1 (nitric oxide synthase 1)

Located in: pterygopalatine ganglion
